# Melanoma and neural system tumor syndrome

Organism: Homo sapiens
Source: Orphanet rare diseases and associated genes

Melanoma and neural system tumor syndrome is an extremely rare tumor association characterized by dual predisposition to melanoma and neural system tumors (typically astrocytoma).

Associated genes (1):
- CDKN2A (cyclin dependent kinase inhibitor 2A): candidate gene tested, (not yet assessed) PMID:11136714

Identifier: ORPHA:252206
Parent terms: is a Inherited cancer-predisposing syndrome; is a Inherited nervous system cancer-predisposing syndrome
